# spinocerebellar ataxias

Organism: Homo sapiens
Source: Harmonizome dataset GAD Gene-Disease Associations
Set type: disease
Association: gene-disease associations curated from genetic association studies
Measurement: genetic association by data aggregation from genome-wide association and other genetic association studies

Genes (18):
MT-TK ATXN3 TTBK2 TBP MT-ND1 ATXN1 MT-TL1 ATN1 MT-CO2 CNTN4 MT-ATP8 CACNA1A ATXN8OS PLEKHG4 SPTBN2 ATXN2 MT-ATP6 ATXN7
